PMC4754787-NIHMS690111-supplement-5.xlsx-overlap Up-Regulated-Gene
Homo sapiens, Enrichr library Rummagene signatures

Study: PMC4754787
Set type: gene sets mined from supplementary tables of open-access papers
Resource: https://rummagene.com/

Labelled up (32):
- BCL2A1 (BCL2 related protein A1)
- RRM2 (ribonucleotide reductase regulatory subunit M2)
- SLC2A3 (solute carrier family 2 member 3)
- SLC2A14 (solute carrier family 2 member 14)
- CLEC12B (C-type lectin domain family 12 member B)
- GPR183 (G protein-coupled receptor 183)
- CD36 (CD36 molecule (CD36 blood group))
- NEIL3 (nei like DNA glycosylase 3)
- CREM (cAMP responsive element modulator)
- SIRPB1 (signal regulatory protein beta 1)
- DENND2D (DENN domain containing 2D)
- RPS29 (ribosomal protein S29)
- VEGFA (vascular endothelial growth factor A)
- OSM (oncostatin M)
- SHISA2 (shisa family member 2)
- CCL2 (C-C motif chemokine ligand 2)
- HSPA1B (heat shock protein family A (Hsp70) member 1B)
- SMCO4 (single-pass membrane protein with coiled-coil domains 4)
- HSPA1A (heat shock protein family A (Hsp70) member 1A)
- SIRPG (signal regulatory protein gamma)
- OASL (2'-5'-oligoadenylate synthetase like)
- PLIN2 (perilipin 2)
- NUDT14 (nudix hydrolase 14)
- EEF1AKMT1 (EEF1A lysine methyltransferase 1)
- B9D1 (B9 domain containing 1)
- DNAJB1 (DnaJ heat shock protein family (Hsp40) member B1)
- FOS (Fos proto-oncogene, AP-1 transcription factor subunit)
- PDE4B (phosphodiesterase 4B)
- UGCG (UDP-glucose ceramide glucosyltransferase)
- SERPINB2 (serpin family B member 2)
- FOSB (FosB proto-oncogene, AP-1 transcription factor subunit)
- DDIT4 (DNA damage inducible transcript 4)
